PMC5342763-oncotarget-07-75585-s002.xlsx-Pattern 2 Up-Down-Supplementary File 1 Pattern 2 Genes Up-Regulated In LNCaP-DHT And Down-Regulated In LNCaP-Abl Cells
Homo sapiens, Enrichr library Rummagene signatures

Study: PMC5342763
Set type: gene sets mined from supplementary tables of open-access papers
Resource: https://rummagene.com/

Labelled up (54):
- ADAM2 (ADAM metallopeptidase domain 2)
- ADORA2A (adenosine A2a receptor)
- AKR1C1 (aldo-keto reductase family 1 member C1)
- AKR1C2 (aldo-keto reductase family 1 member C2)
- AKR1C3 (aldo-keto reductase family 1 member C3)
- AKR1C4 (aldo-keto reductase family 1 member C4)
- APLP1 (amyloid beta precursor like protein 1)
- ASZ1 (ankyrin repeat, SAM and basic leucine zipper domain containing 1)
- BCHE (butyrylcholinesterase)
- CACNB3 (calcium voltage-gated channel auxiliary subunit beta 3)
- CBLN2 (cerebellin 2 precursor)
- CCDC83 (coiled-coil domain containing 83)
- CD24 (CD24 molecule)
- CDH3 (cadherin 3)
- CHST15 (carbohydrate sulfotransferase 15)
- CLSTN3 (calsyntenin 3)
- CTTNBP2 (cortactin binding protein 2)
- CYP1A1 (cytochrome P450 family 1 subfamily A member 1)
- EPHA7 (EPH receptor A7)
- FRMD6 (FERM domain containing 6)
- GPC1 (glypican 1)
- GSDME (gasdermin E)
- HOXC9 (homeobox C9)
- KIF3C (kinesin family member 3C)
- LAMB1 (laminin subunit beta 1)
- LUZP2 (leucine zipper protein 2)
- MAN1A1 (mannosidase alpha class 1A member 1)
- MAP1B (microtubule associated protein 1B)
- MBOAT1 (membrane bound glycerophospholipid O-acyltransferase 1)
- MDK (midkine)
- MVP (major vault protein)
- NAP1L3 (nucleosome assembly protein 1 like 3)
- NXN (nucleoredoxin)
- OPTN (optineurin)
- ORAI3 (ORAI calcium release-activated calcium modulator 3)
- PCDHB10 (protocadherin beta 10)
- PCDHB11 (protocadherin beta 11)
- PCDHB12 (protocadherin beta 12)
- PCDHB14 (protocadherin beta 14)
- PCDHB5 (protocadherin beta 5)
- PCDHB9 (protocadherin beta 9)
- PEBP4 (phosphatidylethanolamine binding protein 4)
- PLPPR2 (phospholipid phosphatase related 2)
- SCN4B (sodium voltage-gated channel beta subunit 4)
- SLC16A2 (solute carrier family 16 member 2)
- SLITRK3 (SLIT and NTRK like family member 3)
- STXBP5L (syntaxin binding protein 5L)
- SUSD2 (sushi domain containing 2)
- TIMP2 (TIMP metallopeptidase inhibitor 2)
- TMEM59L (transmembrane protein 59 like)
- TMSB10 (thymosin beta 10)
- TNFRSF19 (TNF receptor superfamily member 19)
- TUBB6 (tubulin beta 6 class V)
- VANGL2 (VANGL planar cell polarity protein 2)
